# FOSB (FosB proto-oncogene, AP-1 transcription factor subunit)

Organism: Homo sapiens
Source: ChEA3 tissue library, brain
Content: genes co-expressed with the factor in samples of this tissue

Co-expressed genes (300):
NPAS4, ARC, EGR3, EGR4, PTGS2, NR4A1, JUNB, FOS, CGA, AQP10, PPP1R3A, SAXO1, EGR2, GADD45B, NR4A3, RP5-964H19.2, EGR1, ZFP36, CSRNP1, TMPRSS6, PAQR5, KLRC3, PRR9, JUN, CCL3L3,
CHGA, IGHV3-21, RP11-178C3.8, VN1R8P, FOSL2, TPH1, DMRTB1, OR51E1, ITGAX, RP4-789D17.4, BLTP3A, GLYATL3, SIAE, TAMALIN, NDUFA5P4, STUM, POMC, RP11-1060J15.3, PER1, RP11-184C23.4, RHOB, DUSP1, RP11-20I23.3, INHBA, PPP1R15A,
IMPDH1P11, RGS1, TSPYL2, ATP6V1G2-DDX39B, BTN3A2, BTG2, XIRP1, HCLS1, CCL3, CSF1R, PARVG, TSPAN7, OR51A8P, FOXD4L4, PMS2P2, CD53, RP11-252O18.3, DUSP15, GABRR1, BHLHE40, CACNA1C, RP11-262H14.5, WASF2, CT45A6, SH3TC1,
DLGAP3, SYT7, LAPTM5, KLF4, LTBP3, IL10RA, KLF2, CH17-270A2.2, CALCA, TMC5, KLF6, CH25H, ARHGDIB, TSPOAP1, SGK1, IGFBP7, DENND3, KLLN, CCN1, PLD3, SLCO2B1, CCN2, NTMT2, CEBPA, COL18A1,
RP11-106M3.2, SGSM2, AC026954.6, MMP14, ANKRD24, SLC44A2, HDAC10, DAW1, ALOX5AP, SLC22A8, ADGRB1, TBC1D10C, RP11-141P6.1, ACADVL, MMP9, CHRM4, OTOP3, HES7, RGL3, PTCH2, POSTN, IL32, NCOR2, ZNF469, AC002429.5,
SLC18A1, PGLYRP1, PITPNM2, TYROBP, CRLF1, PRKCSH, SCAND3, TEX101, RP11-147B8.1, CTC1, ADCY9, CACNA1B, ICAM5, CSKMT, SPG7, MROH1, MTND5P9, CHD5, YJEFN3, SHISA7, SCARF2, KERA, FURIN, USP17L24, USP17L25,
USP17L26, LENG8, ZFHX3, CD300A, MAN2C1, CNGB1, NPEPL1, MGRN1, SYT5, HRH2, COL16A1, RNASE6, RP11-958N24.1, RNF150, MCL1, C1QB, C1QA, CD163, C1QC, ELFN2, ARHGEF1, TREML1, ANXA11, MUC6, TBX18,
TRBC2, C17orf107, SLC25A25, PLVAP, RIMBP2, POLR2A, PTPRN, OSM, DNAH1, FCGRT, MAFK, SH3PXD2A, MAGED4, FAM163A, RP11-214J9.1, MS4A2, PIK3R5, CTSZ, MNDA, KIFC3, SLC22A24, VDAC1P9, CACNG8, ARFGAP1, WFDC2,
SRGN, SPEG, PRB4, AC026369.1, BAIAP2, USP17L22, DMPK, MXRA8, DSCAML1, KRT18P36, EFEMP2, SPTBN4, PAM, PBXIP1, FAM153A, COL4A1, IGSF9B, HEPACAM2, DRP2, EMX2, CROCCP4, GSG1L, OR2B6, PLEK, RSRP1,
APBB3, KCNF1, SERPINF1, RP1-130L23.1, S100A9, RP13-36G14.3, MED15P6, ADGRE3, RP11-208C17.4, PNPLA7, MYO9B, GGT7, RUSF1, CYBA, CARTPT, MRPL50P1, RP11-652G5.2, DLGAP2, IFI30, MT-ND5, SPOCD1, PITX2, PLEC, CD74, SYNPO,
PLXND1, MFGE8, CD14, RP11-1212A22.1, NUCB1, TESPA1, RP11-766F14.2, GAA, KRT84, ZSWIM8, MAP3K12, RAPGEFL1, NRBP2, INTS1, BSG, PCDH1, MINK1, ITGA11, MGAT5B, PDZD2, LMTK3, STX1A, KMT2D, NPAS2, PNPLA6,
TMIGD3, DCSTAMP, CD86, VIPR1, HS3ST2, FMNL1, EXTL1, NOXA1, MRTFA, PCDHA2, GRIPAP1, LST1, RP11-346E8.1, THBD, P3H3, TPBGL, ANAPC2, ACAP3, BCAM, ADORA3, ADGRB2, NPIPB5, CES4A, AC011295.1, OGFR
